Organism: Homo sapiens
Source: Harmonizome dataset HMDB Metabolites of Enzymes
Set type: metabolite
Association: protein-metabolite associations by manual literature curation
Measurement: association by literature curation

Genes (34):
APOA1, APOA4, APOA5, APOB, APOC3, APOE, CD36, CEL, CES1, CETP, CPT1A, CPT1B, CPT2, DGAT1, DGAT2, LIPA, LIPC, LIPE, LIPF, LIPG, LPL, MGLL, MOGAT1, MOGAT2, MOGAT3,
MTTP, P4HB, PLB1, PNLIP, PNLIPRP1, PNLIPRP2, PNPLA3, PNPLA4, SLC27A1

Gene set: TG(20:2n6/14:0/20:4(8Z,11Z,14Z,17Z))
Link: http://www.hmdb.ca/metabolites/HMDB53272
